Relations of Homo sapiens NXF1 in curated interaction databases, through Pathway Commons (part 1 of 2)

NXF1 interacts with AARS1 (BioGRID) [PMID 22658674]; AASDHPPT (BioGRID) [PMID 22658674]; AATF (BioGRID) [PMID 22658674, 29395067]; ABCA2 (BioGRID) [PMID 22658674]; ABCC5 (BioGRID) [PMID 22658674]; ABCD3 (BioGRID) [PMID 22658674]; ABCF2 (BioGRID) [PMID 22658674]; ABCF3 (BioGRID) [PMID 22658674]; ABHD16A (BioGRID) [PMID 22658674]; ABI2 (BioGRID) [PMID 22658674]; ABR (BioGRID) [PMID 22658674]; ACACA (BioGRID) [PMID 22658674]; ACBD5 (BioGRID) [PMID 22658674]; ACO1 (BioGRID) [PMID 22658674]; ACTL6A (BioGRID) [PMID 22658674]; ACTR1A (BioGRID) [PMID 22658674]; ACTR3 (BioGRID) [PMID 22658674]; ADAL (BioGRID) [PMID 22658674]; ADAM22 (BioGRID) [PMID 22658674]; ADAT1 (BioGRID) [PMID 22658674]; ADCK1 (BioGRID) [PMID 22658674]; ADNP2 (BioGRID) [PMID 22658674]; ADSL (BioGRID) [PMID 22658674]; AFAP1 (BioGRID) [PMID 22658674]; AFG2B (BioGRID) [PMID 22658674].
NXF1 interacts with AGGF1 (BioGRID) [PMID 22658674]; AGL (BioGRID) [PMID 22658674]; AGO1 (BioGRID) [PMID 22658674]; AGPAT1 (BioGRID) [PMID 22658674]; AGRN (BioGRID) [PMID 22658674]; AHCTF1 (BioGRID) [PMID 22658674]; AHCYL1 (BioGRID) [PMID 22658674]; AHNAK (BioGRID) [PMID 22658674]; AIFM1 (BioGRID) [PMID 22658674]; AIRIM (BioGRID) [PMID 22658674]; AK1 (BioGRID) [PMID 22658674]; AKAP8 (BioGRID) [PMID 22658674]; ALAS1 (BioGRID) [PMID 22658674]; ALDH18A1 (BioGRID) [PMID 22658674]; ALDOA (BioGRID) [PMID 34133714]; ALDOC (BioGRID) [PMID 22658674]; ALG1 (BioGRID) [PMID 22658674]; ALG8 (BioGRID) [PMID 22658674]; ALYREF (IntAct/BioGRID/HPRD) [PMID 11546874, 12093754, 19165146, 23299939, 35831314]; AMOTL1 (BioGRID) [PMID 22658674]; ANAPC1 (BioGRID) [PMID 22658674]; ANAPC13 (BioGRID) [PMID 22658674]; ANKHD1 (BioGRID) [PMID 22658674]; ANKHD1-EIF4EBP3 (BioGRID) [PMID 22658674]; ANKRD10 (BioGRID) [PMID 22658674].
NXF1 interacts with ANKRD33B (BioGRID) [PMID 22658674]; ANKRD40 (BioGRID) [PMID 22658674]; ANKRD44 (BioGRID) [PMID 22658674]; ANKRD49 (BioGRID) [PMID 22658674]; ANKRD52 (BioGRID) [PMID 22658674]; ANKRD55 (BioGRID) [PMID 31620119]; ANKS3 (BioGRID) [PMID 22658674]; ANP32E (BioGRID) [PMID 29395067]; ANXA1 (BioGRID) [PMID 22658674]; ANXA7 (BioGRID) [PMID 22658674]; AP2A2 (BioGRID) [PMID 22658674]; APEH (BioGRID) [PMID 22658674]; APEX1 (BioGRID) [PMID 26344197]; APH1A (BioGRID) [PMID 22658674]; APMAP (BioGRID) [PMID 22658674]; APOBEC3C (BioGRID) [PMID 34133714]; APOL6 (BioGRID) [PMID 22658674]; AQR (BioGRID) [PMID 22658674]; ARHGAP11A (BioGRID) [PMID 22658674]; ARHGAP17 (BioGRID) [PMID 22658674]; ARHGAP32 (BioGRID) [PMID 22658674]; ARHGEF17 (BioGRID) [PMID 22658674]; ARHGEF2 (BioGRID) [PMID 22658674]; ARHGEF3 (BioGRID) [PMID 22658674]; ARHGEF4 (BioGRID) [PMID 22658674].
NXF1 interacts with ARID1A (BioGRID) [PMID 22658674]; ARID3B (BioGRID) [PMID 29395067]; ARL2BP (BioGRID) [PMID 22658674]; ARMH3 (BioGRID) [PMID 22658674]; ARPC4 (BioGRID) [PMID 22658674]; ARPC4-TTLL3 (BioGRID) [PMID 22658674]; ARPC5L (BioGRID) [PMID 22658674]; ASB13 (BioGRID) [PMID 22658674]; ASB16-AS1 (BioGRID) [PMID 22658674]; ASB8 (BioGRID) [PMID 22658674]; ASCC3 (BioGRID) [PMID 22658674]; ASF1B (BioGRID) [PMID 22658674]; ATAD2 (BioGRID) [PMID 22658674]; ATF4 (BioGRID) [PMID 22658674]; ATF6B (BioGRID) [PMID 22658674]; ATG16L1 (BioGRID) [PMID 22658674, 30196744]; ATG4B (BioGRID) [PMID 22658674]; ATP10D (BioGRID) [PMID 22658674]; ATP5F1A (BioGRID) [PMID 22658674]; ATP5MC3 (BioGRID) [PMID 22658674]; ATP5MF-PTCD1 (BioGRID) [PMID 22658674]; ATP6AP1 (BioGRID) [PMID 22658674]; ATP6AP2 (BioGRID) [PMID 22658674]; ATP6V0B (BioGRID) [PMID 22658674]; ATXN2 (BioGRID) [PMID 22658674].
NXF1 interacts with ATXN7L2 (BioGRID) [PMID 22658674]; AUNIP (IntAct/BioGRID) [PMID 32296183]; AVEN (BioGRID) [PMID 22658674]; AXL (IntAct/BioGRID) [PMID 35384245]; B3GALNT2 (BioGRID) [PMID 22658674]; B4GALT4 (BioGRID) [PMID 22658674]; BABAM1 (BioGRID) [PMID 22658674]; BACE1 (BioGRID) [PMID 22658674]; BACH1 (BioGRID) [PMID 22658674]; BACH2 (IntAct/BioGRID) [PMID 32296183]; BAG1 (BioGRID) [PMID 26344197]; BAG3 (BioGRID) [PMID 22658674]; BAG4 (BioGRID) [PMID 22658674]; BCAP31 (BioGRID) [PMID 22658674]; BCAS2 (BioGRID) [PMID 22658674]; BCLAF1 (BioGRID) [PMID 22658674, 29395067]; BECN1 (IntAct/BioGRID) [PMID 32296183]; BICD2 (BioGRID) [PMID 34133714]; BID (BioGRID) [PMID 22658674]; BIN1 (BioGRID) [PMID 22658674]; BIN3 (IntAct/BioGRID) [PMID 32296183]; BIRC2 (IntAct/BioGRID) [PMID 32296183]; BIRC3 (BioGRID) [PMID 30948266]; BLMH (IntAct/BioGRID) [PMID 32296183]; BMI1 (BioGRID) [PMID 24457600].
NXF1 interacts with BMP8B (BioGRID) [PMID 22658674]; BMS1 (BioGRID) [PMID 22658674, 29395067]; BNIP2 (BioGRID) [PMID 22658674]; BOD1 (BioGRID) [PMID 22658674]; BRD4 (BioGRID) [PMID 32416067]; BRD7 (BioGRID) [PMID 30940648]; BTBD18 (IntAct/BioGRID) [PMID 32296183]; BTBD6 (BioGRID) [PMID 22658674]; BTRC (BioGRID) [PMID 22658674]; BUB1 (BioGRID) [PMID 22658674]; BYSL (BioGRID) [PMID 29395067]; C10orf55 (IntAct/BioGRID) [PMID 32296183]; C19orf47 (BioGRID) [PMID 29395067]; C1orf21 (BioGRID) [PMID 22658674]; C1orf35 (BioGRID) [PMID 34133714]; C1orf43 (BioGRID) [PMID 22658674]; C8orf33 (BioGRID) [PMID 22658674]; C9orf40 (BioGRID) [PMID 22658674]; CA5B (BioGRID) [PMID 22658674]; CACTIN (BioGRID) [PMID 29395067]; CALM1 (BioGRID) [PMID 22658674]; CALM2 (BioGRID) [PMID 22658674]; CALM3 (BioGRID) [PMID 22658674]; CAMK2G (IntAct/BioGRID) [PMID 32296183]; CAMKMT (BioGRID) [PMID 22658674].
NXF1 interacts with CAND1 (IntAct/BioGRID) [PMID 21145461]; CANT1 (BioGRID) [PMID 22658674]; CAPRIN1 (IntAct) [PMID 18596238]; CAPZA1 (BioGRID) [PMID 22658674]; CASC3 (IntAct/BioGRID) [PMID 22658674, 28514442, 33961781]; CASP8 (IntAct) [PMID 34591642]; CAV1 (BioGRID) [PMID 22658674]; CBR1 (DIP/BioGRID) [PMID 21209336, 22658674]; CCDC120 (IntAct/BioGRID) [PMID 32296183]; CCDC196 (IntAct/BioGRID) [PMID 32296183]; CCDC197 (IntAct/BioGRID) [PMID 32296183]; CCDC25 (BioGRID) [PMID 22658674]; CCDC51 (BioGRID) [PMID 22658674]; CCDC7 (IntAct/BioGRID) [PMID 32296183]; CCDC97 (BioGRID) [PMID 22658674]; CCND1 (BioGRID) [PMID 22658674]; CCNG1 (BioGRID) [PMID 22658674]; CCNI (BioGRID) [PMID 22658674]; CCNYL1 (BioGRID) [PMID 22658674]; CCT2 (BioGRID) [PMID 22658674]; CCT7 (BioGRID) [PMID 22658674]; CD274 (BioGRID) [PMID 32941674]; CD2BP2 (BioGRID) [PMID 22658674]; CDC16 (BioGRID) [PMID 22658674]; CDC23 (BioGRID) [PMID 22658674].
NXF1 interacts with CDC25A (BioGRID) [PMID 22658674]; CDC37 (BioGRID) [PMID 22658674]; CDC40 (BioGRID) [PMID 22658674]; CDC42SE1 (BioGRID) [PMID 22658674]; CDC73 (BioGRID) [PMID 29395067]; CDH24 (BioGRID) [PMID 22658674]; CDKN2A (BioGRID) [PMID 22658674]; CDYL2 (IntAct/BioGRID) [PMID 22658674, 32296183]; CEBPZ (BioGRID) [PMID 29395067]; CENPJ (BioGRID) [PMID 22658674]; CENPO (BioGRID) [PMID 22658674]; CEP128 (BioGRID) [PMID 22658674]; CEP192 (BioGRID) [PMID 22658674]; CEP250 (BioGRID) [PMID 22658674]; CEP350 (BioGRID) [PMID 22658674]; CEP55 (BioGRID) [PMID 34133714]; CEP78 (BioGRID) [PMID 22658674]; CEP85 (BioGRID) [PMID 22658674]; CEP95 (BioGRID) [PMID 22658674]; CFDP1 (HPRD) [PMID 10668806]; CFTR (IntAct) [PMID 36012204]; CHD3 (BioGRID) [PMID 22658674]; CHD8 (BioGRID) [PMID 22658674]; CHMP1A (BioGRID) [PMID 22658674]; CHMP4C (BioGRID) [PMID 31586073].
NXF1 interacts with CHMP7 (BioGRID) [PMID 22658674]; CHP1 (BioGRID) [PMID 22658674]; CHTF8 (BioGRID) [PMID 22658674]; CHTOP (IntAct/BioGRID) [PMID 22658674, 23299939]; CIP2A (BioGRID) [PMID 22658674]; CIPC (BioGRID) [PMID 22658674]; CIRBP (BioGRID) [PMID 22658674]; CKAP4 (BioGRID) [PMID 22658674]; CLASP2 (BioGRID) [PMID 22658674]; CLK2 (IntAct/BioGRID) [PMID 32296183]; CLK3 (IntAct/BioGRID) [PMID 32296183]; CLP1 (BioGRID) [PMID 29395067]; CLSPN (BioGRID) [PMID 29395067]; CLSTN3 (BioGRID) [PMID 22658674]; CLTC (BioGRID) [PMID 22658674]; CLTCL1 (BioGRID) [PMID 22658674]; CLUAP1 (BioGRID) [PMID 22658674]; CMPK1 (BioGRID) [PMID 22658674]; COIL (BioGRID) [PMID 29395067]; COL7A1 (BioGRID) [PMID 22658674]; COMMD9 (BioGRID) [PMID 22658674]; COPA (BioGRID) [PMID 22658674]; COPB1 (BioGRID) [PMID 22658674]; COPRS (BioGRID) [PMID 22658674]; COPS4 (BioGRID) [PMID 22658674].
NXF1 interacts with COPS5 (IntAct/BioGRID) [PMID 21145461]; COQ5 (BioGRID) [PMID 22658674]; COX5B (BioGRID) [PMID 22658674]; CPEB3 (BioGRID) [PMID 22658674]; CPNE8 (BioGRID) [PMID 22658674]; CPSF1 (BioGRID) [PMID 22658674]; CPSF3 (BioGRID) [PMID 22658674]; CPSF4 (BioGRID) [PMID 29395067]; CPSF6 (BioGRID) [PMID 29395067]; CPSF7 (BioGRID) [PMID 22658674, 29395067, 34133714]; CPT1A (BioGRID) [PMID 22658674]; CRCP (BioGRID) [PMID 22658674]; CREB3L4 (BioGRID) [PMID 22658674]; CREBZF (BioGRID) [PMID 22658674]; CRKL (BioGRID) [PMID 22658674]; CRY2 (BioGRID) [PMID 22658674]; CS (BioGRID) [PMID 22658674]; CSE1L (DIP) [PMID 21209336]; CSNK2A1 (IntAct/BioGRID) [PMID 22113938]; CSNK2A2 (BioGRID) [PMID 29395067]; CSNK2B (BioGRID) [PMID 22658674]; CTDNEP1 (BioGRID) [PMID 22658674]; CTNNB1 (BioGRID) [PMID 22658674]; CTNND1 (BioGRID) [PMID 22658674]; CTR9 (BioGRID) [PMID 22658674].
NXF1 interacts with CTSL (BioGRID) [PMID 22658674]; CTTN (BioGRID) [PMID 34133714]; CTU1 (DIP) [PMID 21209336]; CUL1 (IntAct/BioGRID) [PMID 21145461]; CUL2 (BioGRID) [PMID 22658674]; CUL3 (IntAct/BioGRID) [PMID 21145461]; CUL4B (BioGRID) [PMID 26344197]; CUL5 (BioGRID) [PMID 22658674]; CYB5B (BioGRID) [PMID 22658674]; CYB5R3 (BioGRID) [PMID 22658674]; DACH1 (BioGRID) [PMID 29395067]; DAGLA (BioGRID) [PMID 22658674]; DAP3 (BioGRID) [PMID 29395067]; DCAF6 (BioGRID) [PMID 22658674]; DCTN1 (BioGRID) [PMID 22658674]; DCTN2 (BioGRID) [PMID 22658674]; DCTPP1 (BioGRID) [PMID 22658674]; DDAH1 (BioGRID) [PMID 22658674]; DDB1 (BioGRID) [PMID 22939629]; DDOST (BioGRID) [PMID 22658674]; DDR1 (BioGRID) [PMID 22658674]; DDX19A (BioGRID) [PMID 22658674, 22939629]; DDX24 (BioGRID) [PMID 22658674]; DDX39B (BioGRID) [PMID 35831314]; DDX3X (IntAct) [PMID 18596238].
NXF1 interacts with DDX41 (BioGRID) [PMID 22658674]; DDX42 (BioGRID) [PMID 22658674]; DDX5 (IntAct/BioGRID) [PMID 22658674, 23143267, 29395067]; DDX50 (BioGRID) [PMID 34133714]; DDX59 (BioGRID) [PMID 22658674]; DDX6 (DIP) [PMID 21209336]; DECR1 (BioGRID) [PMID 22658674]; DEDD (BioGRID) [PMID 22658674]; DEPDC7 (BioGRID) [PMID 22658674]; DEPTOR (BioGRID) [PMID 22658674]; DERPC (BioGRID) [PMID 22658674]; DESI1 (BioGRID) [PMID 22658674]; DFFA (BioGRID) [PMID 22658674]; DHX15 (BioGRID) [PMID 22658674, 22939629]; DHX30 (BioGRID) [PMID 22658674]; DHX38 (BioGRID) [PMID 22658674]; DHX8 (BioGRID) [PMID 22658674, 29395067]; DHX9 (IntAct/BioGRID/HPRD) [PMID 10924507, 18596238, 20123736, 22658674, 22939629]; DIAPH3 (BioGRID) [PMID 22658674]; DIP2A (BioGRID) [PMID 22658674]; DISC1 (IntAct/BioGRID) [PMID 29961565]; DKC1 (BioGRID) [PMID 22658674]; DLGAP4 (BioGRID) [PMID 22658674]; DMAC2 (BioGRID) [PMID 22658674]; DMRTB1 (BioGRID) [PMID 34133714].
NXF1 interacts with DMTN (BioGRID) [PMID 22658674]; DNA2 (BioGRID) [PMID 22658674]; DNAAF5 (BioGRID) [PMID 22658674]; DNAAF9 (BioGRID) [PMID 22658674]; DNHD1 (BioGRID) [PMID 22658674]; DOCK7 (BioGRID) [PMID 22658674]; DONSON (BioGRID) [PMID 22658674]; DPH1 (BioGRID) [PMID 22658674]; DPH5 (BioGRID) [PMID 22658674]; DPH7 (BioGRID) [PMID 22658674]; DPY19L4 (BioGRID) [PMID 22658674]; DROSHA (BioGRID) [PMID 22658674]; DSN1 (BioGRID) [PMID 22658674]; DUSP14 (BioGRID) [PMID 22658674]; DVL3 (IntAct/BioGRID) [PMID 25416956]; DYRK1A (BioGRID) [PMID 22658674]; DZIP3 (BioGRID) [PMID 22658674]; E2F1 (BioGRID) [PMID 22658674]; E2F4 (BioGRID) [PMID 22658674, 35253629]; EBNA1BP2 (BioGRID) [PMID 22939629]; EBP (BioGRID) [PMID 22658674]; ECHS1 (BioGRID) [PMID 22658674]; ECSIT (IntAct/BioGRID) [PMID 32296183]; EDC4 (BioGRID) [PMID 22658674]; EED (BioGRID) [PMID 24457600].
NXF1 interacts with EEF1A1 (BioGRID) [PMID 22658674, 35271311]; EEF1B2 (BioGRID) [PMID 22658674]; EEFSEC (BioGRID) [PMID 22658674]; EFCAB11 (BioGRID) [PMID 22658674]; EFEMP1 (BioGRID) [PMID 22658674]; EFNA4 (BioGRID) [PMID 22658674]; EHMT2 (BioGRID) [PMID 22658674]; EIF1AD (BioGRID) [PMID 22658674]; EIF2A (BioGRID) [PMID 18337511]; EIF4A3 (IntAct/BioGRID) [PMID 14730019]; EIF4E (IntAct) [PMID 19262567]; ELAVL4 (BioGRID) [PMID 15358174]; ELOVL1 (BioGRID) [PMID 22658674]; ELP1 (DIP) [PMID 21209336]; ELP2 (BioGRID) [PMID 22658674]; EMC4 (BioGRID) [PMID 22658674]; EMC8 (BioGRID) [PMID 22658674]; EMD (BioGRID) [PMID 22658674]; EMSY (BioGRID) [PMID 22658674]; ENDOD1 (BioGRID) [PMID 22658674]; ENOX2 (BioGRID) [PMID 22658674]; EPHX1 (BioGRID) [PMID 22658674]; EPN1 (BioGRID) [PMID 22658674]; EPOP (BioGRID) [PMID 22658674]; EPRS1 (BioGRID) [PMID 22658674].
NXF1 interacts with EPS15L1 (BioGRID) [PMID 22658674]; ERAP1 (BioGRID) [PMID 22658674]; ERBB2 (BioGRID) [PMID 22658674]; ERCC3 (BioGRID) [PMID 22658674]; ESCO2 (BioGRID) [PMID 22658674]; ESF1 (BioGRID) [PMID 22658674, 29395067]; ESPL1 (BioGRID) [PMID 22658674]; ESR1 (IntAct/BioGRID) [PMID 31527615]; ESR2 (BioGRID) [PMID 29509190]; ESRRA (BioGRID) [PMID 21988832]; ESS2 (IntAct/BioGRID) [PMID 29395067, 32296183]; ETFDH (BioGRID) [PMID 22658674]; ETV5 (BioGRID) [PMID 22658674]; EVC (BioGRID) [PMID 22658674]; EXOC2 (BioGRID) [PMID 22658674]; EXOC7 (BioGRID) [PMID 22658674]; EXOSC10 (BioGRID) [PMID 22658674]; EXOSC2 (BioGRID) [PMID 22658674]; EXOSC3 (BioGRID) [PMID 22658674]; EXOSC8 (BioGRID) [PMID 22658674, 34133714]; FAM111B (BioGRID) [PMID 22658674]; FAM120A (BioGRID) [PMID 22658674]; FAM200C (BioGRID) [PMID 22658674]; FAM210A (BioGRID) [PMID 22658674]; FAM50A (BioGRID) [PMID 22658674].
NXF1 interacts with FAM83G (BioGRID) [PMID 22658674]; FAM98A (BioGRID) [PMID 22658674]; FAM98B (BioGRID) [PMID 22658674]; FAM9A (IntAct/BioGRID) [PMID 32296183]; FANCI (BioGRID) [PMID 22658674]; FARS2 (BioGRID) [PMID 22658674]; FARSB (BioGRID) [PMID 22658674]; FAT4 (BioGRID) [PMID 22658674]; FBL (BioGRID) [PMID 22658674]; FBXO21 (BioGRID) [PMID 22658674]; FBXO30 (BioGRID) [PMID 22658674]; FBXO38 (BioGRID) [PMID 22658674]; FBXO5 (BioGRID) [PMID 22658674]; FBXW7 (BioGRID) [PMID 22658674]; FDPS (BioGRID) [PMID 22658674]; FEN1 (BioGRID) [PMID 22658674]; FER (BioGRID) [PMID 22658674]; FGFRL1 (BioGRID) [PMID 22658674]; FIRRE (BioGRID) [PMID 22658674]; FLAD1 (BioGRID) [PMID 22658674]; FLT3 (IntAct/BioGRID) [PMID 35384245]; FLVCR2 (BioGRID) [PMID 22658674]; FNBP1 (BioGRID) [PMID 22658674]; FNBP1L (BioGRID) [PMID 22658674]; FNBP4 (BioGRID) [PMID 22658674].
NXF1 interacts with FOXRED1 (BioGRID) [PMID 22658674]; FTO (IntAct/BioGRID) [PMID 32296183]; FUNDC2 (BioGRID) [PMID 22658674]; FYTTD1 (IntAct/BioGRID) [PMID 19836239, 22658674, 23299939]; FZR1 (BioGRID) [PMID 33306668]; G3BP1 (IntAct) [PMID 34901782]; GABARAP (IntAct) [PMID 20562859]; GABARAPL1 (IntAct/BioGRID) [PMID 20562859, 22658674]; GABPB1-AS1 (BioGRID) [PMID 22658674]; GALNT1 (BioGRID) [PMID 22658674]; GALNT10 (BioGRID) [PMID 22658674]; GAPVD1 (BioGRID) [PMID 22658674]; GATAD1 (BioGRID) [PMID 22658674]; GDAP1 (BioGRID) [PMID 22658674]; GEMIN5 (BioGRID) [PMID 22658674]; GFAP (IntAct/BioGRID) [PMID 25416956, 31515488, 32296183]; GFI1B (HPRD) [PMID 16713569]; GGA3 (BioGRID) [PMID 22658674]; GLDC (BioGRID) [PMID 34244482]; GLE1 (IntAct/BioGRID) [PMID 28514442, 29395067, 33961781]; GMEB2 (BioGRID) [PMID 22658674]; GNAI3 (BioGRID) [PMID 22658674]; GNPDA1 (BioGRID) [PMID 22658674]; GOLGA6L9 (IntAct/BioGRID) [PMID 32296183]; GOPC (BioGRID) [PMID 22658674].
NXF1 interacts with GOT1 (BioGRID) [PMID 22658674]; GPAT4 (BioGRID) [PMID 22658674]; GPBP1 (IntAct/BioGRID) [PMID 32296183]; GPBP1L1 (BioGRID) [PMID 22658674]; GPN2 (BioGRID) [PMID 22658674]; GPR37 (IntAct/BioGRID) [PMID 28514442, 33961781]; GREB1L (BioGRID) [PMID 22658674]; GRHPR (BioGRID) [PMID 22658674]; GRK5 (BioGRID) [PMID 22658674]; GRN (BioGRID) [PMID 22658674]; GRSF1 (BioGRID) [PMID 22658674]; GRWD1 (BioGRID) [PMID 22658674]; GSTM3 (BioGRID) [PMID 22658674]; GTF2B (BioGRID) [PMID 7707528]; GTF2E2 (BioGRID) [PMID 22658674]; GTF3C6 (BioGRID) [PMID 22658674]; GTPBP1 (BioGRID) [PMID 26344197]; GTPBP2 (IntAct/BioGRID) [PMID 32296183]; GUK1 (BioGRID) [PMID 22658674]; H2AC4 (BioGRID) [PMID 22658674]; H2AC8 (BioGRID) [PMID 22658674]; H2BC10 (BioGRID) [PMID 22658674]; H2BC4 (BioGRID) [PMID 22658674]; H2BC6 (BioGRID) [PMID 22658674]; H2BC7 (BioGRID) [PMID 22658674].
NXF1 interacts with H2BC8 (BioGRID) [PMID 22658674]; H3C1 (BioGRID) [PMID 29395067]; H3C10 (BioGRID) [PMID 29395067]; H3C11 (BioGRID) [PMID 29395067]; H3C12 (BioGRID) [PMID 29395067]; H3C2 (BioGRID) [PMID 29395067]; H3C3 (BioGRID) [PMID 29395067]; H3C4 (BioGRID) [PMID 29395067]; H3C6 (BioGRID) [PMID 29395067]; H3C7 (BioGRID) [PMID 29395067]; H3C8 (BioGRID) [PMID 29395067]; H4C1 (BioGRID) [PMID 30804502]; H4C11 (BioGRID) [PMID 30804502]; H4C12 (BioGRID) [PMID 30804502]; H4C13 (BioGRID) [PMID 30804502]; H4C14 (BioGRID) [PMID 30804502]; H4C15 (BioGRID) [PMID 30804502]; H4C16 (BioGRID) [PMID 30804502]; H4C2 (BioGRID) [PMID 30804502]; H4C3 (BioGRID) [PMID 30804502]; H4C4 (BioGRID) [PMID 30804502]; H4C5 (BioGRID) [PMID 22658674, 30804502]; H4C6 (BioGRID) [PMID 30804502]; H4C8 (BioGRID) [PMID 30804502]; H4C9 (BioGRID) [PMID 30804502].
NXF1 interacts with HADH (BioGRID) [PMID 22658674]; HARS1 (BioGRID) [PMID 22658674]; HARS2 (BioGRID) [PMID 22658674]; HAUS2 (BioGRID) [PMID 22658674]; HAUS4 (BioGRID) [PMID 22658674]; HDAC1 (BioGRID) [PMID 34709266]; HDAC2 (BioGRID) [PMID 22658674]; HDAC6 (BioGRID) [PMID 22658674]; HDAC7 (BioGRID) [PMID 22658674]; HDGF (BioGRID) [PMID 22658674]; HECTD1 (BioGRID) [PMID 33711283]; HELZ (BioGRID) [PMID 22658674]; HERC3 (BioGRID) [PMID 22658674]; HERC4 (BioGRID) [PMID 22658674]; HEXIM1 (BioGRID) [PMID 22658674]; HGS (BioGRID) [PMID 22658674]; HINFP (BioGRID) [PMID 22658674]; HIRA (BioGRID) [PMID 22658674]; HJURP (BioGRID) [PMID 22658674]; HLTF (BioGRID) [PMID 29395067]; HMGB2 (BioGRID) [PMID 22658674]; HMGB3 (BioGRID) [PMID 22658674]; HNRNPA1 (BioGRID) [PMID 25324306]; HNRNPA2B1 (BioGRID) [PMID 22658674, 29395067]; HNRNPAB (BioGRID) [PMID 22658674].
NXF1 interacts with HNRNPC (BioGRID) [PMID 18337511]; HNRNPD (BioGRID) [PMID 22658674]; HNRNPH3 (BioGRID) [PMID 22658674]; HNRNPK (BioGRID) [PMID 22939629, 29395067]; HNRNPM (BioGRID) [PMID 22658674]; HNRNPU (IntAct) [PMID 18596238]; HNRNPUL1 (IntAct/DIP/BioGRID) [PMID 10668806, 17267598, 29395067]; HOMEZ (BioGRID) [PMID 32296183]; HOXA1 (IntAct/BioGRID) [PMID 32296183]; HOXC10 (BioGRID) [PMID 22658674]; HP1BP3 (BioGRID) [PMID 22658674, 22939629]; HPS3 (BioGRID) [PMID 22658674]; HSF2BP (IntAct/BioGRID) [PMID 32296183]; HSP90AA1 (BioGRID) [PMID 22658674]; HSP90AB1 (BioGRID) [PMID 22658674]; HSP90AB2P (BioGRID) [PMID 22658674]; HSPA1A (BioGRID) [PMID 32687490]; HSPA1B (BioGRID) [PMID 32687490]; HSPA4 (BioGRID) [PMID 22658674]; HSPA5 (BioGRID) [PMID 22658674]; HSPA7 (BioGRID) [PMID 32687490]; HSPA8 (BioGRID) [PMID 32687490]; HSPA9 (BioGRID) [PMID 22658674]; HSPD1 (BioGRID) [PMID 22658674]; HYOU1 (BioGRID) [PMID 22658674].
NXF1 interacts with IDH1 (BioGRID) [PMID 22658674]; IDH3B (BioGRID) [PMID 22658674]; IFI16 (BioGRID) [PMID 25693804, 31665637]; IFNGR1 (BioGRID) [PMID 22658674]; IFRD2 (BioGRID) [PMID 22658674]; IGF2BP1 (BioGRID) [PMID 22658674]; ILF3 (BioGRID) [PMID 18337511]; ILK (BioGRID) [PMID 22658674]; IMPA1 (BioGRID) [PMID 21965294]; INF2 (BioGRID) [PMID 22658674]; ING5 (BioGRID) [PMID 22658674]; INKA2 (BioGRID) [PMID 22658674]; INPP5K (BioGRID) [PMID 22658674]; INPPL1 (BioGRID) [PMID 22658674]; INTS6 (BioGRID) [PMID 22658674]; IPO11 (BioGRID) [PMID 21965294, 22658674]; IPO13 (BioGRID) [PMID 22658674]; IPO4 (BioGRID) [PMID 21965294]; IPO8 (BioGRID) [PMID 22658674]; IQGAP1 (BioGRID) [PMID 22658674]; IRAK1 (BioGRID) [PMID 22658674]; ISOC2 (BioGRID) [PMID 22658674]; ISY1 (IntAct/BioGRID) [PMID 22658674, 32296183]; ITGA6 (BioGRID) [PMID 22658674]; ITPA (BioGRID) [PMID 22658674].
NXF1 interacts with ITPR2 (BioGRID) [PMID 22658674]; IWS1 (BioGRID) [PMID 22658674]; JMJD4 (BioGRID) [PMID 22658674]; JMJD6 (BioGRID) [PMID 22658674]; JMJD8 (BioGRID) [PMID 22658674]; JUN (IntAct) [PMID 25609649]; KANK1 (BioGRID) [PMID 22658674]; KATNBL1 (IntAct/BioGRID) [PMID 32296183]; KBTBD2 (BioGRID) [PMID 22658674]; KCTD5 (IntAct/BioGRID) [PMID 21988832]; KCTD7 (IntAct/BioGRID) [PMID 32296183]; KDM1A (BioGRID) [PMID 34709266]; KDM4A (BioGRID) [PMID 22658674]; KDM4C (BioGRID) [PMID 22658674]; KDM5C (BioGRID) [PMID 22658674]; KHDC4 (BioGRID) [PMID 22658674]; KIF18B (BioGRID) [PMID 22658674]; KIF21A (BioGRID) [PMID 22658674]; KIF22 (BioGRID) [PMID 22658674]; KIF23 (BioGRID) [PMID 22658674]; KIF24 (BioGRID) [PMID 34133714]; KIF2C (BioGRID) [PMID 22658674]; KIF3B (BioGRID) [PMID 22658674]; KIF4A (BioGRID) [PMID 22658674]; KLF16 (IntAct/BioGRID) [PMID 35140242].
NXF1 interacts with KLHDC10 (BioGRID) [PMID 22658674]; KLHDC3 (BioGRID) [PMID 22658674]; KLHDC4 (BioGRID) [PMID 22658674]; KLHL7 (BioGRID) [PMID 22658674]; KNSTRN (BioGRID) [PMID 22658674]; KPNA2 (BioGRID) [PMID 22658674]; KPNA3 (BioGRID) [PMID 29395067]; KPNA4 (BioGRID) [PMID 29395067]; KPNA5 (BioGRID) [PMID 22658674]; KPNB1 (IntAct/BioGRID) [PMID 10668806, 21965294, 26496610]; KRIT1 (BioGRID) [PMID 22658674]; KRR1 (BioGRID) [PMID 22658674]; KRT31 (BioGRID) [PMID 34133714]; KRT40 (IntAct/BioGRID) [PMID 25416956]; KYAT1 (BioGRID) [PMID 22658674]; KYAT3 (BioGRID) [PMID 22658674]; KYNU (BioGRID) [PMID 22658674]; LAMTOR5 (BioGRID) [PMID 22658674]; LANCL2 (BioGRID) [PMID 22658674]; LASP1 (BioGRID) [PMID 26344197]; LCE3E (IntAct/BioGRID) [PMID 32296183]; LDLRAD3 (BioGRID) [PMID 22658674]; LDOC1 (IntAct/BioGRID) [PMID 25416956, 31515488]; LETMD1 (BioGRID) [PMID 22658674]; LIG3 (BioGRID) [PMID 22658674].
NXF1 interacts with LIMA1 (BioGRID) [PMID 22658674]; LIN9 (BioGRID) [PMID 22658674]; LINC01000 (BioGRID) [PMID 22658674]; LIX1L (BioGRID) [PMID 22658674]; LMAN2 (BioGRID) [PMID 22658674]; LMNA (BioGRID) [PMID 22658674]; LMO4 (BioGRID) [PMID 22658674]; LNX2 (BioGRID) [PMID 22658674]; LRP8 (BioGRID) [PMID 22658674]; LRPPRC (BioGRID) [PMID 22658674]; LRRC41 (BioGRID) [PMID 22658674]; LRRC42 (BioGRID) [PMID 22658674]; LRRC8E (BioGRID) [PMID 22658674]; LRRK2 (IntAct) [PMID 31046837]; LSG1 (BioGRID) [PMID 22658674]; LSM10 (BioGRID) [PMID 22658674]; LUC7L3 (BioGRID) [PMID 22658674, 22939629]; LUZP4 (BioGRID) [PMID 25662211]; LYN (IntAct) [PMID 9175835]; M6PR (BioGRID) [PMID 22658674]; MACF1 (BioGRID) [PMID 22658674]; MACROH2A1 (BioGRID) [PMID 22658674]; MAD2L2 (BioGRID) [PMID 22658674]; MAGI1 (BioGRID) [PMID 22658674]; MAGOH (BioGRID/HPRD) [PMID 11707413].
NXF1 interacts with MAGT1 (BioGRID) [PMID 22658674]; MAN2B1 (BioGRID) [PMID 22658674]; MAP1A (HPRD) [PMID 16014633]; MAP1B (HPRD) [PMID 16014633]; MAP2K5 (BioGRID) [PMID 22658674]; MAPKAPK2 (BioGRID) [PMID 22658674]; MAPRE1 (BioGRID) [PMID 35271311]; MARVELD2 (BioGRID) [PMID 22658674]; MAZ (BioGRID) [PMID 22658674]; MBD1 (BioGRID) [PMID 22658674]; MBD3L1 (IntAct/BioGRID) [PMID 32296183]; MBD4 (BioGRID) [PMID 22658674]; MBNL2 (BioGRID) [PMID 22658674]; MBNL3 (BioGRID) [PMID 22658674]; MBTPS1 (BioGRID) [PMID 22658674]; MCL1 (BioGRID) [PMID 22658674]; MCM10 (BioGRID) [PMID 29395067]; MCM3AP (BioGRID) [PMID 29395067]; MCM4 (BioGRID) [PMID 22658674]; MCM7 (BioGRID) [PMID 22658674]; MCMBP (BioGRID) [PMID 22658674]; MED4 (BioGRID) [PMID 22658674]; MED8 (BioGRID) [PMID 22658674]; MEF2D (BioGRID) [PMID 22658674]; MEGF8 (BioGRID) [PMID 22658674].
NXF1 interacts with MEOX1 (BioGRID) [PMID 22658674]; MEX3C (IntAct/BioGRID) [PMID 22863774, 26471122]; MEX3D (BioGRID) [PMID 22658674]; MFN2 (BioGRID) [PMID 22658674]; MFSD1 (BioGRID) [PMID 22658674]; MICOS10 (BioGRID) [PMID 22658674]; MID2 (IntAct/BioGRID) [PMID 25416956]; MIEN1 (BioGRID) [PMID 22658674]; MKI67 (IntAct/BioGRID) [PMID 26949251]; MKRN2 (IntAct/BioGRID) [PMID 28514442, 33961781]; MLF2 (BioGRID) [PMID 22658674]; MLST8 (BioGRID) [PMID 22658674]; MLX (BioGRID) [PMID 22658674]; MOCS3 (DIP) [PMID 21209336]; MORC2 (BioGRID) [PMID 29395067]; MORC4 (BioGRID) [PMID 22658674]; MPDU1 (BioGRID) [PMID 22658674]; MPDZ (BioGRID) [PMID 22658674]; MPHOSPH10 (BioGRID) [PMID 29395067]; MPHOSPH8 (BioGRID) [PMID 22658674]; MRNIP (IntAct/BioGRID) [PMID 32296183]; MRPL15 (BioGRID) [PMID 22658674]; MRPL18 (BioGRID) [PMID 22658674]; MRPL22 (BioGRID) [PMID 22658674]; MRPL24 (BioGRID) [PMID 22658674].
NXF1 interacts with MRPL37 (BioGRID) [PMID 22658674]; MRPL49 (BioGRID) [PMID 22658674]; MRPS10 (BioGRID) [PMID 22658674]; MRPS21 (BioGRID) [PMID 22658674]; MRPS24 (BioGRID) [PMID 29395067]; MRPS27 (BioGRID) [PMID 22658674]; MRPS5 (BioGRID) [PMID 22658674]; MRPS7 (BioGRID) [PMID 29395067]; MRPS9 (BioGRID) [PMID 29395067]; MRTFA (BioGRID) [PMID 22658674]; MSH3 (BioGRID) [PMID 29395067]; MSL1 (BioGRID) [PMID 22658674]; MSRB3 (BioGRID) [PMID 22658674]; MTCL1 (BioGRID) [PMID 22658674]; MTFR1 (BioGRID) [PMID 22658674]; MTHFSD (BioGRID) [PMID 22658674]; MTOR (BioGRID) [PMID 22658674]; MTR (BioGRID) [PMID 22658674]; MTUS2 (IntAct/BioGRID) [PMID 32296183]; MVK (BioGRID) [PMID 22658674]; MXRA7 (BioGRID) [PMID 22658674]; MYC (BioGRID) [PMID 29467282, 30415952, 36424410]; MYDGF (BioGRID) [PMID 22658674]; MYO18A (BioGRID) [PMID 22658674]; MYO1E (BioGRID) [PMID 22658674].
NXF1 interacts with MYO6 (BioGRID) [PMID 22658674]; MYO9A (BioGRID) [PMID 22658674]; NAB1 (BioGRID) [PMID 22658674]; NAMPT (BioGRID) [PMID 22658674]; NANS (BioGRID) [PMID 22658674]; NAP1L4 (BioGRID) [PMID 22658674]; NAXD (BioGRID) [PMID 22658674]; NCAPD3 (BioGRID) [PMID 22658674]; NCBP1 (IntAct/HPRD) [PMID 12093754, 19262567]; NCBP3 (IntAct/BioGRID) [PMID 28514442, 29395067]; NCL (IntAct/BioGRID) [PMID 18596238, 27049334]; NCOA5 (BioGRID) [PMID 22658674, 29395067]; NDC80 (BioGRID) [PMID 22658674]; NDE1 (BioGRID) [PMID 22658674]; NDUFB8 (BioGRID) [PMID 22658674]; NDUFB9 (BioGRID) [PMID 22658674]; NDUFS2 (BioGRID) [PMID 22658674]; NDUFS3 (BioGRID) [PMID 22658674]; NDUFS6 (BioGRID) [PMID 22658674]; NDUFV3 (BioGRID) [PMID 22658674]; NELFA (BioGRID) [PMID 22658674]; NES (BioGRID) [PMID 22658674]; NF1 (BioGRID) [PMID 22658674]; NF2 (BioGRID) [PMID 22658674]; NFATC2IP (BioGRID) [PMID 22658674].